abnormal temporomandibular joint morphology
Mus musculus, Mouse Genome Informatics, Mammalian Phenotype annotations of single-gene genotypes

any structural anomaly of the synovial articulation between the head of the mandibular condoyloid process and the mandibular fossa and articular tubercle of the temporal bones

Identifier: MP:0011210
Synonyms: abnormal mandibular joint morphology; abnormal temporo-mandibular joint morphology; abnormal temporomandibular articulation morphology; abnormal TMJ morphology
Parent terms: is a abnormal mandible morphology; is a abnormal synovial joint morphology
Child terms with annotated genes: absent temporomandibular joint (3); abnormal temporomandibular joint disk morphology (2); accelerated temporomandibular joint osteoarthritis (2)

Genes whose perturbation gives this phenotype (1):
- Ednra (endothelin receptor type A): Ednra<m1Mhda>/Ednra<m1Mhda> PMID:27671791

Further genes annotated to more specific terms (7):
- Errfi1 (ERBB receptor feedback inhibitor 1)
- Gata3 (GATA binding protein 3)
- Gli2 (GLI-Kruppel family member GLI2)
- Pou3f3 (POU domain, class 3, transcription factor 3)
- Prrx1 (paired related homeobox 1)
- Shox2 (SHOX homeobox 2)
- Tnf (tumor necrosis factor)
